NAD+- protein-aspartate ADP-ribosyltransferase activity (GO:0140806)
Homo sapiens, miEAA, GO Annotations indirect mature

microRNAs (214):
hsa-miR-3120-5p, hsa-miR-1245b-3p, hsa-miR-519c-3p, hsa-miR-6500-3p, hsa-miR-1253, hsa-miR-3189-3p, hsa-miR-577, hsa-miR-218-5p, hsa-miR-216b-5p, hsa-miR-6815-5p, hsa-miR-125b-2-3p, hsa-miR-3614-5p, hsa-miR-6771-5p, hsa-miR-455-3p, hsa-miR-548ai, hsa-miR-4257, hsa-miR-373-3p, hsa-miR-4755-3p, hsa-let-7a-5p, hsa-miR-450a-1-3p, hsa-miR-21-5p, hsa-miR-4722-5p, hsa-miR-4267, hsa-let-7g-5p, hsa-miR-26b-5p,
hsa-miR-4435, hsa-miR-221-5p, hsa-miR-4716-5p, hsa-miR-506-3p, hsa-miR-519b-3p, hsa-miR-6769a-3p, hsa-miR-3187-5p, hsa-let-7c-5p, hsa-miR-6510-3p, hsa-miR-650, hsa-miR-3529-5p, hsa-miR-3925-5p, hsa-miR-31-5p, hsa-miR-192-5p, hsa-miR-129-1-3p, hsa-miR-372-5p, hsa-miR-7-5p, hsa-miR-3122, hsa-miR-6847-3p, hsa-miR-365b-5p, hsa-miR-4295, hsa-miR-6779-3p, hsa-miR-616-5p, hsa-miR-130b-3p, hsa-miR-4457,
hsa-miR-3666, hsa-miR-6809-5p, hsa-miR-4475, hsa-miR-3664-5p, hsa-miR-4768-3p, hsa-miR-6736-3p, hsa-miR-375-3p, hsa-miR-4500, hsa-let-7i-5p, hsa-miR-129-2-3p, hsa-miR-4687-5p, hsa-miR-30b-5p, hsa-miR-372-3p, hsa-miR-4635, hsa-miR-3128, hsa-miR-1285-3p, hsa-miR-6073, hsa-miR-526b-5p, hsa-miR-193b-3p, hsa-miR-3929, hsa-miR-2467-3p, hsa-miR-4455, hsa-miR-130a-3p, hsa-miR-1229-5p, hsa-miR-6134,
hsa-miR-3943, hsa-miR-223-3p, hsa-miR-202-3p, hsa-miR-485-5p, hsa-miR-6086, hsa-miR-6808-5p, hsa-miR-302a-3p, hsa-miR-4650-3p, hsa-miR-7160-5p, hsa-miR-142-3p, hsa-miR-4522, hsa-miR-4775, hsa-miR-4701-5p, hsa-miR-3187-3p, hsa-miR-4458, hsa-miR-24-3p, hsa-miR-661, hsa-miR-301b-3p, hsa-miR-4799-5p, hsa-miR-1827, hsa-miR-5189-5p, hsa-miR-33a-3p, hsa-miR-7854-3p, hsa-miR-6516-5p, hsa-miR-3714,
hsa-miR-6821-3p, hsa-miR-4451, hsa-miR-520e-3p, hsa-miR-548ba, hsa-miR-4432, hsa-miR-590-3p, hsa-miR-5787, hsa-miR-1303, hsa-miR-335-5p, hsa-miR-4268, hsa-miR-3910, hsa-miR-6884-5p, hsa-miR-6843-3p, hsa-miR-520d-3p, hsa-miR-1233-5p, hsa-miR-5589-5p, hsa-miR-6778-5p, hsa-miR-98-5p, hsa-miR-6513-5p, hsa-miR-513b-5p, hsa-miR-6894-5p, hsa-miR-124-3p, hsa-miR-365a-5p, hsa-miR-128-3p, hsa-miR-555,
hsa-miR-5582-5p, hsa-miR-6807-5p, hsa-miR-302c-3p, hsa-let-7d-5p, hsa-miR-6790-3p, hsa-let-7f-5p, hsa-miR-6848-3p, hsa-miR-484, hsa-miR-34b-3p, hsa-miR-6860, hsa-miR-302b-3p, hsa-miR-1910-3p, hsa-miR-6746-5p, hsa-miR-378a-5p, hsa-miR-6849-3p, hsa-miR-548m, hsa-miR-6888-3p, hsa-miR-3123, hsa-miR-519a-3p, hsa-miR-4505, hsa-miR-8073, hsa-miR-4307, hsa-miR-4696, hsa-miR-5692a, hsa-miR-4323,
hsa-miR-93-3p, hsa-miR-3663-5p, hsa-miR-6077, hsa-miR-6079, hsa-miR-6865-5p, hsa-miR-609, hsa-miR-4478, hsa-let-7b-5p, hsa-miR-4670-3p, hsa-miR-301a-3p, hsa-miR-1225-5p, hsa-miR-619-3p, hsa-miR-1225-3p, hsa-miR-6499-3p, hsa-miR-196a-3p, hsa-miR-149-5p, hsa-miR-939-3p, hsa-miR-125b-5p, hsa-miR-588, hsa-miR-1301-3p, hsa-miR-520c-3p, hsa-miR-548s, hsa-let-7e-5p, hsa-miR-377-5p, hsa-miR-3677-5p,
hsa-miR-6770-5p, hsa-miR-4649-3p, hsa-miR-520b-3p, hsa-miR-708-5p, hsa-miR-379-5p, hsa-miR-589-3p, hsa-miR-3913-5p, hsa-miR-624-3p, hsa-miR-665, hsa-miR-580-3p, hsa-miR-4781-3p, hsa-miR-6776-5p, hsa-miR-630, hsa-miR-769-5p, hsa-miR-6893-5p, hsa-miR-3612, hsa-miR-520a-3p, hsa-miR-548ag, hsa-miR-371b-5p, hsa-miR-4330, hsa-miR-454-3p, hsa-miR-302e, hsa-miR-371a-5p, hsa-miR-339-5p, hsa-miR-7851-3p,
hsa-miR-7162-3p, hsa-miR-4536-5p, hsa-miR-373-5p, hsa-miR-6131, hsa-miR-615-3p, hsa-miR-4284, hsa-miR-215-5p, hsa-miR-612, hsa-miR-6511a-5p, hsa-miR-6772-5p, hsa-miR-302d-3p, hsa-miR-874-3p, hsa-miR-570-5p, hsa-miR-940
